SIM1 (SIM bHLH transcription factor 1)
Homo sapiens, ChEA3 tissue library, pancreas

Content: genes co-expressed with the factor in samples of this tissue

Co-expressed genes (300):
PTPRT, GCNT1, DACH1, TNKS, RAB3B, INPP5F, FNBP1L, CDH10, NCAM1, SAMD5, TENM3, CXXC4, PROX1, PLPPR1, TP53BP1, BTBD3, PCDHB15, SMAD5, SMAD4, LRRC4, WDFY3, EPB41L5, SESN3, RCAN3, RPS6KA3,
CAMK2D, KIAA0232, ST8SIA3, CSRNP3, MTMR7, SALL2, EPB41L3, MMP16, ARMH4, CERS6, CHST9, FNDC3A, FGF14, RNF152, ZNF516, RP11-407N17.3, NLGN1, WNK3, MCC, HS6ST3, PTPRD, LIG4, ELL2, ATP2B1, PDE3B,
KIF5C, TENM4, FAM135A, PAFAH1B1, ESRRG, FRS2, FAM184A, TRIM2, ALPK3, EPM2AIP1, G3BP2, AFF4, ATP9A, SDK1, ARNT2, CADPS, DSP, NRCAM, MYO3A, RFX3, ENPP2, KIDINS220, GALNT13, SESN1, GCH1,
TMOD2, SOX5, PARM1, TMEM263, SLC7A2, BACE1, ZMYM2, GABRB3, TMED8, KIF21A, TENT5A, MYO1B, ZDHHC21, APC, A1CF, HACD3, ENPP1, CLSTN2, RANBP2, GNAI1, PAK3, VWA5A, ZKSCAN7, RAB3GAP2, RCAN2,
SEMA6D, ELMOD2, PRICKLE2, TMEM178B, ELAPOR1, TBC1D9, NOL4, ATXN7L3B, DOP1A, MAP2, PNMA8A, RP11-382A20.3, MAPK10, PGR, MAP7, SDC2, GNS, CASD1, UBR3, PCDH17, MAN1A1, APPL2, CHRNB2, COG6, ARFGEF3,
TSPYL3, MAGEL2, LRIG3, MAPK4, DTNA, TP53INP1, NEO1, SEC24D, ELAPOR2, TTC3, DSCAM, CDS2, UNC79, NUDT4, RNF150, HOOK1, ZNF606, ENAM, CREB3L2, TDRP, ZIK1, XPR1, GDAP1, ATP6V1B2, B3GALT2,
MEIS2, TM9SF2, TUBA1A, GRIA2, KLHL9, ROBO1, TCAF1, ALCAM, PAX6, CAPN7, TNKS2, CERKL, RTN1, LEMD3, FAR2P2, IGSF1, GPRASP3, ASCC3, CNTN4, RAB3C, RAPGEF4, ZNF253, PCDHA6, LINGO2, NRXN1,
ZFP28, STXBP5, SRSF12, DMXL1, PTGER3, DPYSL2, KIAA0319, PLXNC1, ANGPT2, PKD2, PCM1, ZNF24, SMARCAD1, MYH10, JAKMIP2, SLC4A10, INA, HCFC2, ZFYVE9, CNTN3, CALM1, LONRF2, ZDBF2, TMEM200A, PCDHA10,
HEPACAM2, PCDHA8, SNAP91, AKAP11, SLC17A1, PCDHB18P, SLC4A8, PCDH10, AP3B2, RHOBTB3, MAML3, TUSC3, KIF5A, PHTF1, PCDHB5, PEG10, PJA2, SEPTIN3, FAM174B, STXBP5L, AP1G1, NBEA, ZNF189, ARPP19, SYT4,
SETBP1, MAP2K4, ETV1, ST18, PLCXD3, KL, SIK2, MEIS1, GRSF1, USP34, KCNB2, NFASC, VPS37A, GRIN3A, MAP1B, BRAF, RGS7, SORT1, GRIA3, AFF1, PBRM1, MYO16, UBL3, MOB1B, PRKD1,
FAM135B, SYT11, TMEM167A, MYEF2, PRKAR1A, C14orf132, GOLM2, FOXP2, GSK3B, FAM169A, CACNA1D, DNAJC6, MEGF9, GREB1, GCNT4, TAPT1, DOCK3, SEC31A, KCND3, ROBO2, SYN1, SSR1, CBX5, CNTN1, ZDHHC2,
SCN3A, PEG3, SCARB2, BMPR1A, DYRK2, AP5M1, UNC13A, KLHL42, MPDZ, CTNNB1, COPB1, ZSWIM5, XKR7, DAB1, CTNND2, SCG3, GTF2IP4, PCYOX1, FOXO1, YTHDF3, HECTD2, UBE2D3, MAP6, GGA2, ADCY1
